Organism: Candidozyma auris
Source: Gene Ontology annotations
Aspect: molecular function
Evidence codes: IEA electronic annotation

Genes annotated directly (2):
- CJI97_002002: enables, IEA
- RTT109: enables, IEA

Further genes annotated to more specific terms (3):
B9J08_002458, B9J08_003814, GCN5

GO term: histone acetyltransferase activity
Catalysis of the reaction: L-lysyl-[histone] + acetyl-CoA = N6-acetyl-L-lysyl-[histone] + CoA + H+.
Identifier: GO:0004402
Synonyms: histone acetylase activity; histone lysine acetyltransferase activity
Parent terms: is a protein-lysine-acetyltransferase activity; is a histone modifying activity
Child terms with annotated genes: histone H3 acetyltransferase activity (3); histone H4 acetyltransferase activity (1)
